tRNA N2-guanine methylation
Homo sapiens, Gene Ontology annotations

The process whereby a guanine in a tRNA is methylated at the N2 position of guanine.

Identifier: GO:0002940
Parent terms: is a tRNA methylation
Aspect: biological process
Evidence codes: IDA direct assay; IEA electronic annotation; IMP mutant phenotype

Genes annotated directly (2):
- TRMT1 (tRNA methyltransferase 1): involved in, IDA PMID:28784718; IMP PMID:31898845; IDA PMID:37204604; IDA PMID:39786990; 1 more
- TRMT1L (tRNA methyltransferase 1L): involved in, IDA PMID:39786990; IDA PMID:39786998
